# ZBTB44 (zinc finger and BTB domain containing 44)

Organism: Homo sapiens
Source: ChEA3, GTEx co-expression library
Content: the 300 genes whose expression follows the factor's most closely across GTEx samples

Co-expressed genes (300):
FXR1 RCOR3 USP25 CEP350 CDNF OTUD4 TUT4 NRDC DUSP13B THAP9 DCAF6 HSF2 NFATC3 MED13 CUL4A PSME4 ZNF507 KANSL2 PPM1A CEP85 OPTN TBX1 NAA30 ART3 PRKAR2A
CEP85L UBR3 PPP3CC UBE3A JPH1 RIF1 POPDC1-AS1 CLTCL1 PYGM RYR1 KTN1 CUL5 ECPAS PLAAT1 FHL3 ASB12 SYPL2 CNOT4 TLK2 STAC3 GBX1 TRDN MYOZ1 CFAP61 LBX1
KANSL3 RAPSN KLHL41 ARIH1 NEU3 USP13 DYRK1B HIF1AN BLTP3A CACNG6 TMOD4 CUTC AMFR PCM1 FAM181A-AS1 JSRP1 FAM220A ENO3 METTL22 SEMA6C MAFA WWP1 SIX4 CAND2 TRMT1L
GID4 SNX13 KCNA7 MYL1 TTN ANKRD23 CSPP1 CKM SESN1 POPDC3 HECTD1 TRIM72 SCN4A PCNT USP24 MYBPC2 YBX3 RNF123 ITIH6 DCAF5 SMTNL2 CASQ1 EYA4 ZCWPW2 CACNG1
COA8 HEXIM2 ZYG11B TNNI2 ATG9A SMIM2-IT1 TPP2 USF3 USP6 FOXJ3 UCP3 IDI2 ASB8 MTNAP1 SFMBT1 ART1 RPUSD4 MRLN ATP2A1 KLHL11 NEDD1 MTPAP PRKAG3 MAST2 HJV
KPNA3 MYBPC1 RAD23A KCNJ11 FEM1A CACNA1S CAPN3 GIGYF2 FAM222B MYOT TMEM233 OBSCN LINGO4 PHTF2 PHKG1 LRRC2 RBM41 NGLY1 CMYA5 PHF20 TNNT1 TMEM38A FAF1 EGLN1 MYL11
LINC01372 COQ8A USP38 NBR1 ZRANB1 ANKRD39 DHX36 TNNC2 SETD3 ART5 KPNA1 LPIN1 DUSP29 PRKCQ USO1 GOLGA4 UBAP2 UBAC1 ESCO1 DNAJC21 CSDE1 MAPK12 MYO18A UBFD1 NT5C1A
TBX15 PHKB GCFC2 BTBD1 MYPN TXLNB PHKA1 TNNT3 COPS3 TRIM54 PROB1 RASA4B USP2 KLHL40 PITX3 CHRNB1 ZBTB43 CHAF1B RASA4 AMPD1 RHOBTB1 THAP6 TAF4 SPRTN IP6K3
GNPAT PLCD4 ACTA1 CCDC39 SLC36A2 PYGO1 KCMF1 CUL2 ACVR2B-AS1 PKD2L2 ASB2 ZC3H6 TMEM38B TNNI1 DPP8 RPL3L SOS2 OSBPL11 CIMAP1D CAV3 TRAPPC8 MIOS PTOV1-AS1 TPM3 ADSL
CLIP4 BIN1 ADSS1 LMOD3 KPNA4 SNORD116-12 ASB16 CUL1 CHRNA10 ZKSCAN2 BEST3 USP19 PRSS56 TAF3 FAM227B LIX1L-AS1 MYO18B LINC02308 KATNA1 NEK10 GMPR FAN1 HCFC2 NEB UACA
UTP11 CUL3 TXNRD3 CYB5R1 MYLK2 RGS9BP HYAL4 ALKBH5 TADA2B PRECSIT LINC01996 C10orf71 SIX1 PIAS2 NPHP1 ERCC4 PGM1 P2RX6 KLHL38 TTC21B PPP6C YIPF7 PGPEP1L KIAA1217 TAPT1
ASB5 LIPT2 TMEM201 CAVIN4 BRD10 ATP23 NEDD4 PPP1R27 PFKM NUP88 C19orf47 TRIM52-AS1 CNBP CRAT CEP63 NR2C2 DUSP28 SH3BGR KLHL30 MSS51 TFDP2 ATXN7L2 TEX12 ATOSA ZFP91
